Disease: Lhermitte-Duclos disease
Species: Homo sapiens
Database: Orphanet rare diseases and associated genes
Description: A rare developmental defect during embryogenesis characterized by abnormal development and enlargement of the cerebellum, and an increased intracranial pressure. The tumors can be characterized by the abnormal growth of ganglion cells that regulate activities in the cerebellum.
Identifier: ORPHA:65285
Parent terms: is a Syndrome with a cerebellar malformation as a major feature; is a PTEN hamartoma tumor syndrome; is a Genetic syndrome with a cerebellar malformation as a major feature; is a Mixed neuronal-glial tumor

Associated genes (1):
- PTEN (phosphatase and tensin homolog): disease-causing germline mutation(s) (loss of function), PMID:14566704
